Curated Gene Ontology annotations of one organism
Evidence codes: IMP mutant phenotype

15-cis-phytoene synthase activity (molecular function, GO:0046905)
- carRA (Bifunctional lycopene cyclase/phytoene synthase): enables, IMP PMID:11172012

lycopene beta cyclase activity (molecular function, GO:0045436)
- carRA: enables, IMP PMID:11172012

carotene biosynthetic process (biological process, GO:0016120)
- carRA: involved in, IMP PMID:11172012

Organism: Phycomyces blakesleeanus NRRL 1555(-)
